inositol-1,3,4-trisphosphate 5-kinase activity (GO:0052726)
Homo sapiens, miEAA, GO Annotations indirect mature

microRNAs (6):
hsa-miR-218-5p, hsa-miR-421, hsa-miR-4537, hsa-miR-6744-5p, hsa-miR-6746-3p, hsa-miR-6872-3p
